Organism: Sus scrofa
Source: Gene Ontology annotations
Aspect: molecular function
Evidence codes: IEA electronic annotation

Genes annotated directly: enables, IEA (94):
CYP20A1 P4HTM PTGS1 CYP11B2 CYP2C293 LOC110261221 CYP4V2 CYP8B1 CYP2C297 CYP4F3 A0A8W4FII9 CYP2J33 PLOD2 PLOD3 CYP4B1 CYP11A1 CYP1B1 A0A5G2QCB1 CYP2W1 CYP2J34 CYP39A1 LOC100627093 CYP2R1 CYP4F22 P4HA3
RAB4B A0A8W4FKI0 LOC110259328 CYP19A2 P4HA2 CYP7B1 CYP24A1 LOC100739101 CYP2D6 CYP46A1 A0A8W4FH73 P4HA1 CYP21A1 CYP2A19 CYP2U1 OGFOD3 CYP4A90 PTGIS CYP2C42 CYP4A21 CYP11B1 F1S3X0 COQ6 CYP2E1 EGLN3
CYP7A1 LOC403333 CYP2S1 PLOD1 CYP2C33 CYP3A227 CYP2G2 CYP4A24 PTGS2 LOC110255237 P3H3 CYP2J93 LOC110255311 OGFOD1 LOC110259329 CYP2C49 CYP1A1 METTL1 TBXAS1 CYP27A1 CYP19A1 CYP4X1 CYP26C1 A0A286ZQC2 CYP17A1
CYP2C301 A0A8W4FHR4 CYP3A29 EGLN1 LOC100739741 CYP3A22 CYP51A1 CYP1A2 CYP26B1 P3H2 P3H1 CYP2B6B CYP4A23 CYP4F55 CYP2F1 CYP2J35 LOC102167481 OGFOD2 CYP26A1

Further genes annotated to more specific terms (107):
KMO, PCBD1, LOC100151788, DEGS2, KDM6B, FMO3, MOXD2, BBOX1, ASPH, KDM5D, CTHRC1, A0A287AC28, JMJD4, KDM5A, KDM3B, ALKBH3, KDM3A, PAH, FADS1, ALKBH6, PEDS1, PHF8, FMO4, TYRP1, KDM1A,
ALKBH7, METTL3, FA2H, RAD23B, AKR1C1, P4HB, NOS2, HIF1AN, TYW5, DEGS1, SC5D, O19074, RIOX2, FADS2, MICAL1, PHYH, I3LDQ8, KDM7A, A0A8W4FPJ7, PAM, RSBN1, MICAL2, ALKBH8, A0A287B214, FMO5,
NOS3, CMAH, ALKBH2, RIOX1, TH, DOHH, TET1, KDM4A, TET3, A0A287A468, METTL4, KDM5C, ALKBH4, TPO, KDM4B, PHF2, KDM8, AKR1C2, TPH1, AKR1D1, DBH, SCD, I3L6E6, KDM6A, ALKBH1,
FADS6, I3LIW4, KDM2A, SQLE, FADS3, FTO, KDM1B, TYR, HR, KDM4C, HMOX2, FAXDC2, SCD5, HSPBAP1, JMJD7, MICAL3, TMLHE, AKR1C3, NOS1, CH25H, MSMO1, RAD23A, FMO2, HMOX1, JMJD6,
TPH2, MOXD1, ALKBH5, KDM5B, AGMO, COQ7, FMO1

GO term: oxidoreductase activity, acting on paired donors, with incorporation or reduction of molecular oxygen
Catalysis of an oxidation-reduction (redox) reaction in which hydrogen or electrons are transferred from each of two donors, and molecular oxygen is reduced or incorporated into a donor.
Identifier: GO:0016705
Parent terms: is a oxidoreductase activity
Child terms with annotated genes: cholesterol 25-hydroxylase activity (1); prostaglandin-endoperoxide synthase activity (3); steroid 7-alpha-hydroxylase activity (3); arachidonate monooxygenase activity (4); retinoic acid 4-hydroxylase activity (4); 25-hydroxycholecalciferol-24-hydroxylase activity (1); 3-demethoxyubiquinol 3-hydroxylase activity (1); 2-oxoglutarate-dependent dioxygenase activity (69); oxidoreductase activity, acting on paired donors, with incorporation or reduction of molecular oxygen, NAD(P)H as one donor, and incorporation of one atom of oxygen (23); oxidoreductase activity, acting on paired donors, with incorporation or reduction of molecular oxygen, reduced flavin or flavoprotein as one donor, and incorporation of one atom of oxygen (56); oxidoreductase activity, acting on paired donors, with incorporation or reduction of molecular oxygen, reduced iron-sulfur protein as one donor, and incorporation of one atom of oxygen (6); oxidoreductase activity, acting on paired donors, with incorporation or reduction of molecular oxygen, reduced pteridine as one donor, and incorporation of one atom of oxygen (6); oxidoreductase activity, acting on paired donors, with incorporation or reduction of molecular oxygen, reduced ascorbate as one donor, and incorporation of one atom of oxygen (4); oxidoreductase activity, acting on paired donors, with incorporation or reduction of molecular oxygen, another compound as one donor, and incorporation of one atom of oxygen (9); oxidoreductase activity, acting on paired donors, with oxidation of a pair of donors resulting in the reduction of molecular oxygen to two molecules of water (10); deoxyhypusine monooxygenase activity (1); omega-6 fatty acid desaturase activity (1); FAD-dependent H3K4me/H3K4me3 demethylase activity (2); halogenase activity (1)
